phosphoribosylformylglycinamidine cyclo-ligase activity
Bos taurus, Gene Ontology annotations

Catalysis of the reaction: 2-(formamido)-N(1)-(5-phospho-D-ribosyl)acetamidine + ATP = 5-amino-1-(5-phospho-D-ribosyl)imidazole + ADP + 2 H+ + phosphate.

Identifier: GO:0004641
Parent terms: is a cyclo-ligase activity
Aspect: molecular function
Evidence codes: IBA biological aspect of ancestor; IEA electronic annotation; ISS sequence or structural similarity

Genes annotated directly (1):
- GART (phosphoribosylglycinamide formyltransferase, phosphoribosylglycinamide synthetase, phosphoribosylaminoimidazole synthetase): enables, IEA; ISS; IBA
